GO term: minus-end directed microtubule sliding
Species: Candidozyma auris
Database: Gene Ontology annotations
Description: The movement of one microtubule along another microtubule, where the motion is directed towards the minus ends of the microtubules.
Identifier: GO:0031534
Parent terms: is a microtubule sliding
Aspect: biological process
Evidence codes: IEA electronic annotation

Genes annotated directly (1):
- B9J08_003034: acts upstream of or within, IEA
